Organism: Bos taurus
Source: Gene Ontology annotations
Aspect: biological process
Further genes annotated only to more specific terms: 478
Evidence codes: IEA electronic annotation

Genes annotated directly: involved in, IEA (14):
A0A3Q1MIH3, PARP1, ADCY3, KAT5, ICAM3, INS, ATM, ABL1, PARK7, ICAM1, INPP5K, TRAF6, P2RY6, TNFAIP3

GO term: cellular response to oxygen-containing compound
Any process that results in a change in state or activity of a cell (in terms of movement, secretion, enzyme production, gene expression, etc.) as a result of an oxygen-containing compound stimulus.
Identifier: GO:1901701
Synonyms: cellular response to oxygen molecular entity
Parent terms: is a cellular response to chemical stimulus; is a response to oxygen-containing compound
Child terms with annotated genes: cellular response to reactive oxygen species (62); cellular response to trichostatin A (1); cellular response to sterol (8); cellular response to methionine (3); cellular response to lipopolysaccharide (80); cellular response to lipoteichoic acid (1); cellular response to peptidoglycan (2); cellular response to muramyl dipeptide (10); cellular response to folic acid (1); cellular response to L-leucine (9); cellular response to carbon dioxide (1); cellular response to retinoic acid (20); cellular response to vitamin D (5); cellular response to cocaine (3); cellular response to ATP (3); cellular response to cAMP (24); cellular response to cGMP (5); cellular response to carbohydrate stimulus (28); cellular response to ether (2); cellular response to peptide hormone stimulus (118); cellular response to estradiol stimulus (18); cellular response to fatty acid (9); cellular response to triglyceride (1); cellular response to hydroperoxide (4); cellular response to water stimulus (1); cellular response to heparin (1); cellular response to mycophenolic acid (1); cellular response to nitric oxide (4); cellular response to catecholamine stimulus (30); cellular response to cytochalasin B (1); cellular response to glutathione (1); cellular response to alcohol (31); cellular response to aldehyde (13); cellular response to ketone (32); cellular response to bile acid (4); cellular response to L-arginine (2); cellular response to arsenite(3-) (1); cellular response to arsenite ion (3); cellular response to serotonin (1); cellular response to glycoprotein (3); cellular response to amyloid-beta (15); cellular response to bleomycin (1); cellular response to acetylcholine (32); cellular response to flavonoid (1); cellular response to pyrimidine ribonucleotide (1)
